# Myeloid_progenitor_cell

Organism: Homo sapiens
Source: Enrichr library Jensen TISSUES
Set type: genes or proteins expressed in a tissue or cell type
Resource: http://tissues.jensenlab.org/

Genes (29):
- ABL1 (ABL proto-oncogene 1, non-receptor tyrosine kinase)
- ARIH2 (ariadne RBR E3 ubiquitin protein ligase 2)
- CCL23 (C-C motif chemokine ligand 23)
- CD33 (CD33 molecule)
- CD34 (CD34 molecule)
- CDX4 (caudal type homeobox 4)
- CEBPA (CCAAT enhancer binding protein alpha)
- CSF1 (colony stimulating factor 1)
- CSF2 (colony stimulating factor 2)
- CSF3 (colony stimulating factor 3)
- CSF3R (colony stimulating factor 3 receptor)
- EPO (erythropoietin)
- EVPL (envoplakin)
- FLT3 (fms related receptor tyrosine kinase 3)
- FUT4 (fucosyltransferase 4)
- GMPS (guanosine monophosphate synthase)
- HOXA10 (homeobox A10)
- HOXA9 (homeobox A9)
- IL3 (interleukin 3)
- IRF8 (interferon regulatory factor 8)
- KIT (KIT proto-oncogene, receptor tyrosine kinase)
- KITLG (KIT ligand)
- MEIS1 (Meis homeobox 1)
- PAXBP1 (PAX3 and PAX7 binding protein 1)
- PTPN11 (protein tyrosine phosphatase non-receptor type 11)
- RGMA (repulsive guidance molecule BMP co-receptor a)
- RUNX1 (RUNX family transcription factor 1)
- SPI1 (Spi-1 proto-oncogene)
- SPIN2A (spindlin family member 2A)
